innate immune response
Gallus gallus, Gene Ontology annotations

Innate immune responses are defense responses mediated by germline encoded components that directly recognize components of potential pathogens.

Identifier: GO:0045087
Synonyms: innate immunity; nonspecific immune response
Parent terms: is a immune response; is a defense response to symbiont
Child terms with annotated genes: complement activation, lectin pathway (5); innate immune response in mucosa (12); natural killer cell mediated immunity (7); natural killer cell activation involved in immune response (12); response to type I interferon (25); response to type II interferon (25); response to type III interferon (2); host-mediated suppression of symbiont invasion (8); antifungal innate immune response (3); antibacterial innate immune response (7); antiviral innate immune response (36); complement activation, GZMK pathway (6)
Aspect: biological process
Evidence codes: IBA biological aspect of ancestor; IEA electronic annotation; ISS sequence or structural similarity

Genes annotated directly (2):
- SYK (spleen associated tyrosine kinase): involved in, ISS
- TMEM173 (transmembrane protein 173): involved in, IBA; IEA; ISS

Genes annotated directly: involved in, IBA; IEA (7):
ALPK1 PCASP1 TRIM8 PTX3 ANKRD17 CYBA LOC419276

Genes annotated directly: involved in, IEA (31):
AvBD12, BPIFCB, C1orf106, CYBC1, CYLD, IFIH1, IRAK4, IRF5, JCHAIN, LOC112532681, LY96, MFHAS1, NLRC5, NQO1, OTU, PLD3, PLD4, POLR3A, RNASET2, SKP2, TICAM1, TLR16, TLR3, TLR4, TLR5,
TRAF3, TRIM14, TRIM25, TRIM32, TRIM47, TRIM65

Genes annotated directly: involved in, IBA (42):
- A0A8V0X7S8
- A0A8V0XM33
- BBTN1 (butyrophilin 1, MHCB region)
- BBTN2 (butyrophilin 2, MHCB region)
- BSPRY (B-box and SPRY domain containing)
- CATH1 (cathelicidin 1)
- CATH2 (cathelicidin 2)
- CATH3 (cathelicidin 3)
- CATHB1 (cathelicidin B1)
- CRPL1 (C-reactive protein like 1)
- CRPL2 (C-reactive protein like 2)
- EIF4EBP3 (eukaryotic translation initiation factor 4E binding protein 3)
- IFNL3A (interferon lambda 3)
- LOC100859272 (WAP four-disulfide core domain protein 2-like)
- LOC101751153 (zinc-binding protein A33-like)
- LOC112531052 (cingulin-like)
- LOC420374
- LOC422426 (uncharacterized LOC422426)
- LY86 (lymphocyte antigen 86)
- MYD88 (MYD88 innate immune signal transduction adaptor)
- PML (PML nuclear body scaffold)
- PMLL (promyelocytic leukemia like)
- RARRES2 (retinoic acid receptor responder (tazarotene induced) 2)
- REL (REL proto-oncogene, NF-kB subunit)
- RELA (RELA proto-oncogene, NF-kB subunit)
- TRAF6 (TNF receptor associated factor 6)
- TRIM105 (tripartite motif containing 105)
- TRIM27.1 (tripartite motif containing 27.1, MHCB region)
- TRIM27.2 (tripartite motif containing 27.2, MHCB region)
- TRIM28 (tripartite motif containing 28)
- TRIM35 (tripartite motif containing 35)
- TRIM39.2 (tripartite motif containing 39.2, MHCB region)
- TRIM41 (tripartite motif containing 41, MHCB region)
- TRIM50 (tripartite motif containing 50)
- TRIM54 (tripartite motif containing 54)
- TRIM55 (tripartite motif containing 55)
- TRIM58 (tripartite motif containing 58)
- TRIM59 (tripartite motif containing 59)
- TRIM63 (tripartite motif containing 63)
- TRIM7.1 (tripartite motif containing 7.1, MHCB region)
- TRIM7.2 (tripartite motif containing 7.1, MHCB region)
- WFDC2 (WAP four-disulfide core domain 2)

Further genes annotated to more specific terms (105):
- A0A8V0X8L8
- A0A8V0Y5K4
- A0A8V0Y5L9
- A0A8V0YIF6
- A0A8V0YIQ0
- A0A8V0ZER3
- A0A8V1A6N8
- AKAP1 (A-kinase anchoring protein 1)
- APOA4 (apolipoprotein A4)
- AQP4 (aquaporin 4)
- ATAD3B (ATPase family, AAA domain containing 3B)
- AvBD10 (avian beta-defensin 10)
- AvBD11 (avian beta-defensin 11)
- AvBD13 (avian beta-defensin 13)
- AvBD14 (avian beta-defensin 14)
- C5 (complement component 5)
- C6 (complement C6)
- C8A (complement C8 alpha chain)
- C8B (complement C8 beta chain)
- C8G (complement C8 gamma chain)
- CALM1 (calmodulin 1)
- CARD9 (caspase recruitment domain family member 9)
- CD200 (CD200 molecule)
- CD244 (CD244 molecule)
- CD74 (CD74 molecule)
- CGAS (cyclic GMP-AMP synthase)
- CH25H (cholesterol 25-hydroxylase)
- CIITA (class II major histocompatibility complex transactivator)
- COLEC10 (collectin subfamily member 10)
- COLEC11 (collectin subfamily member 11)
- DAPK1 (death-associated protein kinase 1)
- DHX15 (DEAH-box helicase 15)
- DHX58 (DExH-box helicase 58)
- EIF2AK2 (eukaryotic translation initiation factor 2 alpha kinase 2)
- EPRS (glutamyl-prolyl-tRNA synthetase)
- EPX (eosinophil peroxidase)
- FCN2 (ficolin 2)
- GAPDH (glyceraldehyde-3-phosphate dehydrogenase)
- GCH1 (GTP cyclohydrolase 1)
- GRB2 (growth factor receptor bound protein 2)
- GSN (gelsolin)
- H2B-I
- H2B-VII
- H2BC35 (H2B clustered histone 35)
- H2BC38 (H2B clustered histone 38)
- HIST1H2B5L (histone cluster 1, H2B-V-like (similar to human histone cluster 1, class H2B genes))
- IFNA3 (interferon)
- IFNAR1 (interferon alpha and beta receptor subunit 1)
- IFNKL1 (interferon kappa-like 1)
- IFNLR1 (interferon lambda receptor 1)
- IFNW1 (interferon omega 1)
- IKBKE (inhibitor of nuclear factor kappa B kinase subunit epsilon)
- INFG (interferon gamma)
- IRF1 (interferon regulatory factor 1)
- IRF8 (interferon regulatory factor 8)
- JAK1 (Janus kinase 1)
- KAT2A (lysine acetyltransferase 2A)
- KIF5B (kinesin family member 5B)
- KYNU (kynureninase)
- LOC100858177 (interferon type A1/A2-like)
- LOC107050724 (proto-oncogene vav-like)
- LOC121106526 (interferon type A1/A2-like)
- LOC768614 (interferon type A3-like)
- LOC776018 (interferon type A1/A2-like)
- LRRC15 (leucine rich repeat containing 15)
- LYST (lysosomal trafficking regulator)
- MASP1 (mannan binding lectin serine peptidase 1)
- MASP2 (mannan binding lectin serine peptidase 2)
- MID2 (midline 2)
- MORC4 (MORC family CW-type zinc finger 4)
- MYO1F (myosin IF)
- NFKB1 (nuclear factor kappa B subunit 1)
- NFKBIZ (NFKB inhibitor zeta)
- NUB1 (negative regulator of ubiquitin like proteins 1)
- OASL (2'-5'-oligoadenylate synthetase like)
- OTUD4 (OTU deubiquitinase 4)
- PBLD (phenazine biosynthesis like protein domain containing)
- PDE12 (phosphodiesterase 12)
- PHB2 (prohibitin 2)
- PIK3R1 (phosphoinositide-3-kinase regulatory subunit 1)
- PIM1 (Pim-1 proto-oncogene, serine/threonine kinase)
- PLEKHM2 (pleckstrin homology and RUN domain containing M2)
- RPS6KB1 (ribosomal protein S6 kinase B1)
- SENP7 (SUMO1/sentrin specific peptidase 7)
- SERINC3 (serine incorporator 3)
- SETD2 (SET domain containing 2)
- SIN3A (SIN3 transcription regulator family member A)
- SLC15A2 (solute carrier family 15 member 2)
- SLC22A5 (solute carrier family 22 member 5)
- SLC26A6 (solute carrier family 26 member 6)
- SMARCA5 (SWI/SNF related, matrix associated, actin dependent regulator of chromatin, subfamily a, member 5)
- SMPD1 (sphingomyelin phosphodiesterase 1)
- STAT1 (signal transducer and activator of transcription 1)
- STAT2 (signal transducer and activator of transcription 2)
- STAT4 (signal transducer and activator of transcription 4)
- TF (transferrin (ovotransferrin))
- TFEB (transcription factor EB)
- TMEFF1 (transmembrane protein with EGF-like and two follistatin-like domains 1)
- TMEM120A (transmembrane protein 120A)
- TYK2 (tyrosine kinase 2)
- UAP1 (UDP-N-acetylglucosamine pyrophosphorylase 1)
- UBL7 (ubiquitin like 7)
- USP20 (ubiquitin specific peptidase 20)
- USP44 (ubiquitin specific peptidase 44)
- ZDHHC1 (zinc finger DHHC-type containing 1)
